GO term: MMXD complex
Species: Gallus gallus
Database: Gene Ontology annotations
Description: A protein complex that contains the proteins MMS19, MIP18 and XPD, localizes to mitotic spindle during mitosis, and is required for proper chromosome segregation.
Identifier: GO:0071817
Synonyms: MMS19-MIP18-XPD complex
Parent terms: is a protein-containing complex; part of spindle
Aspect: cellular component
Evidence codes: IBA biological aspect of ancestor; IEA electronic annotation

Genes annotated directly (3):
- CIAO1 (cytosolic iron-sulfur assembly component 1): part of, IEA
- CIAO2B (cytosolic iron-sulfur assembly component 2B): part of, IEA
- MMS19 (MMS19 homolog, cytosolic iron-sulfur assembly component): part of, IBA; IEA
